# GOBP_REGULATION_OF_SYNAPTIC_ACTIVITY

Organism: Mus musculus
Source: MSigDB 2026.2.Mm, GO biological process

regulation of synaptic activity

Members (6):
Mef2c Agrn 2610042L04Rik Sybu Reln Stx1b

Exact source: GO:0060025
